FAM76B (Homo sapiens): relations recorded in curated interaction databases

FAM76B interacts with ADO (IntAct/BioGRID) [PMID 26186194, 28514442, 33961781]; ARHGEF15 (BioGRID) [PMID 32203420]; ATXN2L (BioGRID) [PMID 24981860]; C1orf35 (BioGRID) [PMID 24981860]; CBX4 (BioGRID) [PMID 24981860]; CCDC34 (BioGRID) [PMID 33961781]; CCNT1 (IntAct/BioGRID) [PMID 24981860]; CDK9 (BioGRID) [PMID 24981860]; CEP63 (IntAct) [PMID 35709258]; CHRNA9 (BioGRID) [PMID 26186194]; CNKSR3 (IntAct/BioGRID) [PMID 32296183]; CPSF1 (BioGRID) [PMID 24981860]; CPSF2 (BioGRID) [PMID 24981860]; CPSF7 (BioGRID) [PMID 24981860]; CSNK1D (BioGRID) [PMID 24981860]; CTTN (BioGRID) [PMID 24981860]; DCAF13 (BioGRID) [PMID 24981860]; DDX42 (BioGRID) [PMID 24981860]; DDX56 (BioGRID) [PMID 24981860]; DDX6 (BioGRID) [PMID 24981860]; DPF2 (BioGRID) [PMID 28533407]; EIF5A (BioGRID) [PMID 24981860]; ELAVL1 (BioGRID) [PMID 19322201]; EPB41L2 (BioGRID) [PMID 24981860]; ESR1 (IntAct/BioGRID) [PMID 31527615].
FAM76B interacts with FAM76A (BioGRID) [PMID 24981860]; FBLN5 (BioGRID) [PMID 33961781]; FIP1L1 (BioGRID) [PMID 24981860]; FIZ1 (BioGRID) [PMID 24981860]; G3BP2 (BioGRID) [PMID 24981860]; GPR37 (IntAct) [PMID 32814053]; GRN (IntAct/BioGRID) [PMID 32296183, 32814053]; HTT (IntAct) [PMID 32814053]; IDI2 (IntAct/BioGRID) [PMID 26186194, 28514442, 33961781]; JUN (BioGRID) [PMID 24981860]; KMT5C (IntAct/BioGRID) [PMID 24981860]; KRTAP1-1 (IntAct/BioGRID) [PMID 32296183]; KRTAP10-1 (BioGRID) [PMID 25416956]; KRTAP10-11 (IntAct/BioGRID) [PMID 25416956, 32296183]; KRTAP10-3 (BioGRID) [PMID 25416956]; KRTAP10-5 (IntAct/BioGRID) [PMID 25416956, 32296183]; KRTAP10-7 (IntAct/BioGRID) [PMID 25416956]; KRTAP10-8 (IntAct/BioGRID) [PMID 25416956, 32296183]; KRTAP10-9 (IntAct/BioGRID) [PMID 25416956, 32296183]; KRTAP4-11 (IntAct/BioGRID) [PMID 32296183]; KRTAP4-12 (IntAct/BioGRID) [PMID 16189514]; KRTAP4-5 (IntAct/BioGRID) [PMID 32296183]; KRTAP4-7 (IntAct/BioGRID) [PMID 25416956]; KRTAP5-11 (IntAct/BioGRID) [PMID 32296183]; KRTAP5-2 (IntAct/BioGRID) [PMID 32296183].
FAM76B interacts with KRTAP5-9 (IntAct/BioGRID) [PMID 25416956, 32296183]; KRTAP9-2 (IntAct/BioGRID) [PMID 25416956, 32296183]; LRPAP1 (BioGRID) [PMID 24981860]; MEPCE (BioGRID) [PMID 24981860]; METTL17 (BioGRID) [PMID 24981860]; MFAP1 (BioGRID) [PMID 24981860]; MRPL9 (BioGRID) [PMID 24981860]; NONO (BioGRID) [PMID 24981860]; NSRP1 (BioGRID) [PMID 24981860]; NUDT21 (BioGRID) [PMID 24981860]; NUFIP2 (BioGRID) [PMID 24981860]; PLEKHA4 (BioGRID) [PMID 31091453]; POLR2C (BioGRID) [PMID 34079125]; POP1 (BioGRID) [PMID 24981860]; PPIL4 (BioGRID) [PMID 24981860]; PPP1R10 (BioGRID) [PMID 24981860]; PRMT5 (IntAct/BioGRID) [PMID 23455924]; PRP4K (BioGRID) [PMID 24981860]; PRPF38A (BioGRID) [PMID 24981860]; PRPF40A (BioGRID) [PMID 24981860]; PRSS45P (BioGRID) [PMID 33961781]; PSPC1 (BioGRID) [PMID 24981860]; RAF1 (BioGRID) [PMID 36244648]; RBM15B (BioGRID) [PMID 24981860]; RBM25 (BioGRID) [PMID 24981860].
FAM76B interacts with RNF4 (BioGRID) [PMID 29180619]; RPL23A (BioGRID) [PMID 24981860]; RPS19 (BioGRID) [PMID 24981860]; SART1 (BioGRID) [PMID 24981860]; SFPQ (BioGRID) [PMID 24981860]; SORL1 (IntAct/BioGRID) [PMID 26186194, 28514442]; SP100 (IntAct/BioGRID) [PMID 24981860]; SRPK1 (IntAct/BioGRID) [PMID 23602568]; SRPK2 (IntAct/BioGRID) [PMID 23602568]; TAF2 (BioGRID) [PMID 24981860]; THAP2 (BioGRID) [PMID 33961781]; TNFRSF1B (BioGRID) [PMID 33961781]; TOP1 (BioGRID) [PMID 24981860]; TOX4 (BioGRID) [PMID 24981860]; TSPYL5 (IntAct/BioGRID) [PMID 24981860]; UBE2O (BioGRID) [PMID 36273042]; VAV3 (BioGRID) [PMID 32203420]; WDR82 (BioGRID) [PMID 24981860]; WFS1 (IntAct) [PMID 32814053]; YY1 (BioGRID) [PMID 24981860]; ZRANB1 (BioGRID) [PMID 35944360].